microRNA set: MDNCR
Species: Homo sapiens
Database: miEAA, NPInter mature

microRNAs (1):
hsa-miR-133a-3p
